# dorsocentral bristle sensory mother cell

Organism: Drosophila melanogaster
Source: Alliance of Genome Resources curated wild-type expression

A sensory mother cell that develops into a dorsocentral bristle.

Genes expressed here (1):
- sens (senseless): (early third instar larval stage, immunohistochemistry) PMID:19515698

Identifier: FBbt:00007648
Synonyms: dorsocentral bristle precursor cell
Parent terms: is a external sensory organ precursor cell I; part of presumptive scutum
